Organism: Bos taurus
Source: Gene Ontology annotations
Aspect: biological process
Evidence codes: IEA electronic annotation

Genes annotated directly (3):
- MFSD2B (MFSD2 lysolipid transporter B, sphingolipid): involved in, IEA
- MFSD2A (MFSD2 lysolipid transporter A, lysophospholipid): involved in, IEA
- MFSD12 (major facilitator superfamily domain containing 12): involved in, IEA

Further genes annotated to more specific terms (39):
A0AAF6YHR7, AQP1, AQP2, AQP3, AQP7, AQP9, DHRS7C, FDFT1, HNF1A, INS, LOC538810, PDZK1IP1, RAB4B, SLC23A2, SLC26A7, SLC27A1, SLC2A1, SLC2A10, SLC2A11, SLC2A12, SLC2A2, SLC2A3, SLC2A4, SLC2A5, SLC2A8,
SLC2A9, SLC45A1, SLC45A3, SLC45A4, SLC50A1, SLC5A1, SLC5A10, SLC5A11, SLC5A2, SLC5A3, SLC5A4, SLC5A9, TMEM144, ZDHHC7

GO term: carbohydrate transport
The directed movement of carbohydrate into, out of or within a cell, or between cells, by means of some agent such as a transporter or pore. Carbohydrates are a group of organic compounds based of the general formula Cx(H2O)y.
Identifier: GO:0008643
Parent terms: is a transport
Child terms with annotated genes: oligosaccharide transport (2); carbohydrate transmembrane transport (37)
